Cell type: Dendritic cells, Blood
Species: Homo sapiens
Database: singleCellBase
Subtypes: Monocyte derived dendritic cells; Plasmacytoid dendritic cells (pdcs); Conventional dendritic cells 1; Conventional dendritic cells 2; Plasmacytoid dendritic cells; Monocyte-derived dendritic cells; Monocytes_dendritic cells; CD1c+ Dendritic cells; Regulatory dendritic cell; IL5, CLEC9A; Myeloid den
Papers: Massively parallel digital transcriptional profiling of single cells | dropClust:efficient clustering of ultra-large scRNA-seq data | dropEst:pipeline for accurate estimation of molecular counts in droplet-based single-cell RNA-seq experiments | Large-Scale Human Dendritic Cell Differentiation Revealing Notch-Dependent Lineage Bifurcation and Heterogeneity | Acquired cancer resistance to combination immunotherapy from transcriptional loss of class I HLA
Tissue: Blood

Markers, PMID 28091601 (3):
FCER1A, S100A8, S100A9

Markers, PMID 29361178 (3):
CD1C, CST3, FCER1A

Markers, PMID 29361178 (2):
- GZMB (granzyme B)
- IL3RA (interleukin 3 receptor subunit alpha)

Markers, PMID 29921301 (2):
- CST3 (cystatin C)
- FCER1A (Fc epsilon receptor Ia)

Markers, PMID 29921301 (2):
CST3, FCER1A

Markers, PMID 30110645 (22):
XCR1, C1orf54, SEPTIN3, IDO1, BATF3, CLNK, LY75, CADM1, SLAMF7, SNX22, NOTCH2, GCSAM, CLEC9A, CPNE3, ID2, FSCN1, SLAMF8, RAB7B, CLEC7A, CXCL16, THBD, CCND1

Markers, PMID 30110645 (2):
CLEC10A, FCER1A

Markers, PMID 30110645 (13):
- BTG2 (BTG anti-proliferation factor 2)
- BTLA (B and T lymphocyte associated)
- CLEC4C (C-type lectin domain family 4 member C)
- GZMB (granzyme B)
- IFI44L (interferon induced protein 44 like)
- IL3RA (interleukin 3 receptor subunit alpha)
- IRF7 (interferon regulatory factor 7)
- LILRA4 (leukocyte immunoglobulin like receptor A4)
- PLAC8 (placenta associated 8)
- PTCRA (pre T cell antigen receptor alpha)
- SPIB (Spi-B transcription factor)
- TCF4 (transcription factor 4)
- TLR7 (toll like receptor 7)

Markers, PMID 30250229 (1):
- FCGR3A (Fc gamma receptor IIIa)

Markers, PMID 31235963 (1):
- FECR1A

Markers, PMID 30564855 (12):
- CD1E (CD1e molecule)
- CD33 (CD33 molecule)
- ANPEP (alanyl aminopeptidase, membrane)
- HLA-DRB1 (major histocompatibility complex, class II, DR beta 1)
- CD1C (CD1c molecule)
- PLAC8 (placenta associated 8)
- LY75 (lymphocyte antigen 75)
- NRP1 (neuropilin 1)
- ITGAX (integrin subunit alpha X)
- FCER1A (Fc epsilon receptor Ia)
- CLEC4C (C-type lectin domain family 4 member C)
- IL3RA (interleukin 3 receptor subunit alpha)

Markers, PMID 30692607 (1):
CD1C

Markers, PMID 30949159 (1):
- CD1B (CD1b molecule)

Markers, PMID 31022373 (2):
- FCER1A (Fc epsilon receptor Ia)
- CST3 (cystatin C)

Markers, PMID 31118283 (3):
- FCER1A (Fc epsilon receptor Ia)
- LYZ (lysozyme)
- S100A9 (S100 calcium binding protein A9)

Markers, PMID 31118283 (3):
- LYZ (lysozyme)
- S100A9 (S100 calcium binding protein A9)
- FCER1A (Fc epsilon receptor Ia)

Markers, PMID 31235963 (1):
FECR1A

Markers, PMID 31311800 (2):
LYZ, S100A9

Markers, PMID 31316748 (1):
- FCER1A (Fc epsilon receptor Ia)

Markers, PMID 31332193 (2):
- CCR7 (C-C motif chemokine receptor 7)
- LYZ (lysozyme)

Markers, PMID 31405383 (1):
CD1C

Markers, PMID 31630146 (4):
- CD74 (CD74 molecule)
- CD86 (CD86 molecule)
- CD83 (CD83 molecule)
- CD33 (CD33 molecule)

Markers, PMID 32103029 (5):
- CLEC4C (C-type lectin domain family 4 member C)
- NRP1 (neuropilin 1)
- FCER1A (Fc epsilon receptor Ia)
- CST3 (cystatin C)
- IL3RA (interleukin 3 receptor subunit alpha)

Markers, PMID 32257537 (3):
CD11bmid, CD14, ITGAX

Markers, PMID 32402279 (1):
- ITGAX (integrin subunit alpha X)

Markers, PMID 32402279 (1):
- ITGAX (integrin subunit alpha X)

Markers, PMID 32415749 (1):
- XK (X-linked Kx blood group antigen, Kell and VPS13A binding protein)

Markers, PMID 32650816 (2):
CST3, FCER1A

Markers, PMID 32723919 (2):
CST3, FCER1A

Markers, PMID 32723919 (2):
CST3, FCER1A

Markers, PMID 32747558 (4):
CST7, PRTN3, ELANE, AZU1

Markers, PMID 32747814 (6):
- CD14 (CD14 molecule)
- CD1C (CD1c molecule)
- CST3 (cystatin C)
- FCER1G (Fc epsilon receptor Ig)
- LYZ (lysozyme)
- S100A8 (S100 calcium binding protein A8)

Markers, PMID 32764665 (3):
- PTPRC (protein tyrosine phosphatase receptor type C)
- CD1C (CD1c molecule)
- CD14 (CD14 molecule)

Markers, PMID 32783915 (1):
- ITGAX (integrin subunit alpha X)

Markers, PMID 32788748 (1):
CD1C

Markers, PMID 32822091 (1):
- CD207 (CD207 molecule)

Markers, PMID 33155517 (3):
CST3, FCER1A, LGALS1

Markers, PMID 33270695 (2):
CST3, FCER1A
